# GO0008343 adult feeding behavior

Organism: Mus musculus
Source: miEAA, miRWalk GO mature

microRNAs (1):
mmu-miR-324-3p
